Organism: Mus musculus
Source: MSigDB 2026.2.Mm, GO biological process

Members (174):
Fcer1a, Il1rl1, Pde5a, Cd28, Gbp3, Cx3cl1, Ctss, Nlrp1b, Tnfsf11, Kcnn4, Gsdmd, Il13, Alox5ap, Gpsm3, Ptger4, Park7, Adora2b, Casp12, Nfkbia, Ighg3, Nkg7, Cd47, Syk, Nlrp10, Tslp,
Mefv, Ptgs2, Ccr7, Fem1a, Fabp4, Tlr9, Npy5r, Ctsc, Tnfsf4, Ccn4, Tnfsf18, Mmp8, Ccl24, Zdhhc5, Osm, Il18, Nek7, Lgals2, Trpv4, Ido1, Tlr7, Snx4, Il33, Adora3, Cnr1,
Tnfrsf1a, Prkca, Ffar3, Fcer1g, Ttc1, Aim2, Casp8, Clec16a, Tlr2, Aoc3, Lrrk2, Ifng, Camk2n1, Il6, Stap1, Agt, Ighg2c, Traf1, Ifi35, Mapk1, Hyal2, Abcc1, Pik3cg, Btk, Fcgr1,
Htr2a, Nupr1, Csf1r, Tnip1, Stat3, Casp3, Nlrp6, App, Sucnr1, Gbp5, Lpl, Cebpa, Tradd, C2cd4b, Tlr3, Map3k8, Fem1al, Ddt, Il17ra, Nlrp3, Zbp1, Stat5b, S100a9, Il16, Stat5a,
Tafa3, Zdhhc9, Ccl1, Il17rb, C2cd4a, Il1b, Kars1, S100a8, Ptger3, Tlr6, Ccr5, Lta, Ccr1l1, Grn, Casp4, Ccl7, Serpine1, Cebpb, Mapk3, Adam8, Gpr4, Clock, Pycard, Gm45837, Tac1,
Trem2, Ffar2, Snca, Wnt5a, Setd4, Tgfb1, Ccl3, Ninj1, Fcgr3, Tlr4, Cd81, Nfkb1, Ccr2, Traf2, Casp1, Ccr1, Nfkbiz, Gm5849, Gzmk, Dhx9, Tnf, Lilra5, Zp3, Gbp2, Lgals1,
Nlrp1a, Ets1, Gna14, Lbp, Ighg1, Ccl5, Plcg2, Pdcd4, C3, Cd24a, Ldlr, Rps19, Ighg2b, Vamp8, Mapk13, Ighe, Pla2g3, Gbp2b, Ttbk1, Ripk1, Mdk, Tnfrsf11a, Nmi, Napepld

Set: GOBP_POSITIVE_REGULATION_OF_INFLAMMATORY_RESPONSE
positive regulation of inflammatory response
Exact source: GO:0050729
